larval serotonergic SP1 neuron
Drosophila melanogaster, Alliance of Genome Resources curated wild-type expression

Larval serotonergic SP neuron whose cell body is located in the anterodorsal cortex (Valles and White, 1988). The primary neurite projects ventrally and bifurcates in the posterior basomedial region, broadly innervating both the ipsi- and contralateral basomedial region (Huser et al., 2012). There are usually two neurons of this type (Giang et al,. 2011).

Identifier: FBbt:00110954
Parent terms: is a serotonergic SP1 neuron; is a larval serotonergic neuron; is a larval CNS neuron

Genes expressed here (2):
- SerT (Serotonin transporter): (third instar larval stage, RNA in situ) PMID:21314480; (third instar larval stage, immunohistochemistry) PMID:21314480
- Vmat (Vesicular monoamine transporter): (third instar larval stage, immunohistochemistry) PMID:15849736
